Disease: craniofacial-deafness-hand syndrome
Species: Homo sapiens
Database: GenCC gene-disease validity submissions
Identifier: MONDO:0007395

Genes (1):
- PAX3 (paired box 3): limited (unknown, Labcorp Genetics (formerly Invitae)) PMID:8664898 PMID:14556253; supportive (autosomal dominant, Orphanet) PMID:8664898; definitive (autosomal dominant, G2P) PMID:6859126
